Gene set: hsa-miR-516a-3p
Species: Homo sapiens
Database: Harmonizome dataset TargetScan Predicted Nonconserved microRNA Targets
Link: http://www.targetscan.org/cgi-bin/targetscan/vert_70/targetscan.cgi?mirg=hsa-miR-516a-3p
Set type: microRNA
Association: target gene-microRNA associations predicted using nonconserved miRNA seed sequences
Measurement: association by computational motif search

Genes (453):
TACSTD2, ARSF, PLEKHG7, IFI27L1, PLAC8, ABCB5, MRPS7, SYCP2, SPRR4, TNFRSF10B, RHPN2, TMEM260, ZBED10P, HLA-DQA1, PDE1A, VPS53, H2AC7, HSF2, SIAH1, MYOC, HIVEP3, HEXIM1, MRPL34, PLRG1, JAG2,
KLHL14, SRSF2, MOCS2, SKIC3, ATP6V1D, YTHDC2, NKX2-8, SEPTIN6, DAPK1, TMEM87A, THOC7, NSRP1, AP4M1, HJV, HPSE, ARFGEF3, ARHGAP42, SH3GL2, MPEG1, APOBEC3F, SLC22A14, OGFOD3, ANKRD27, PLXDC1, CLEC4G,
ZNF700, MED23, TNFSF8, ZNF26, DPH3, REV1, CHRNA6, GALNT14, POTEA, KRTAP7-1, DPH3P1, STOML2, GAGE1, ERVFRD-1, CRTC3, TASL, CUL4A, BUD13, NETO2, FBXL2, MBOAT7, KLF5, FCHO2, PIP4K2A, ZNF440,
GLIPR2, PRR5L, PLEKHM3, DLST, GHR, CHRNA1, SLC30A5, FAHD1, SORBS1, PHF12, DCLRE1A, COG6, MTO1, EEF1A1, HEPH, PRAMEF1, IFNAR2, HTR7, RSPO2, ATF7, POTEF, SLC16A7, PDCD4, HYAL3, GALNT1,
ELOF1, PANX1, TRIM52, LOC400736, PNPLA3, MACROH2A2, PPM1F, MPHOSPH9, CYYR1, SVOP, CAPN13, FAM20A, SRSF8, PRAMEF14, BDKRB2, KLHL42, RANGRF, OLFML1, SEL1L, MIP, HABP4, MYH7, MMD2, OSBPL3, KCNT1,
LTB4R, MED14, UBA3, IQGAP1, SLC25A31, SLC2A14, ZNF211, LDLRAD3, ACSL6, STX18, RSU1, RUNX3, TRAF5, IDNK, BTBD7, GAB3, NSUN5, DPT, SLC6A6, GNGT2, CEBPG, EHF, HEATR4, MAD2L1BP, ZNF396,
ZIC1, GMPR2, SCEL, MIS12, DPP6, GARIN1B, PCDH7, PGBD5, GALK2, COA8, NUP133, GABRA6, PDE4B, CHRM5, SLAMF1, APPL1, TENT5C, ECE2, EID2B, OLA1, SEMA6B, VHL, DIAPH1, SACK1A, NDRG1,
HRH1, ZNF250, FZD10, PHKG2, NCAPD3, AKT3, AIDA, ADORA2A, MDFIC, PRUNE1, ERLEC1, PHF20L1, NUMB, REL, TNS3, ATG14, RPS6KC1, AP1AR, ZNF709, RAB1A, CCR5, ITPRID1, BLCAP, AHRR, ARHGAP20,
NFKBIE, CDADC1, ODF2, TAFA4, WDR91, ASTN2, PHF7, NDE1, ZNF831, ZNF426, CSF1R, OTUB2, SLC35E1, NOL9, ZNF37A, UGT2B4, SYNDIG1L, NAA11, SOBP, CFAP100, DOCK2, RUBCNL, MINPP1, HSDL2, LRRC17,
FSHB, TBC1D26, EPO, WDCP, HNF1B, PLLP, CLVS1, LRRK2, KCNJ14, APOL2, HECTD3, ZBED1, GFOD1, CKS1B, PHF19, CARD17P, POMGNT2, AKAIN1, POM121, RIMS2, SH2D4A, PPIP5K2, DPP9-AS1, PINK1, RPRD2,
POM121C, PPP1R3C, KCNK7, MTX3, ZHX3, CEACAM7, CFAP410, RORC, RASGEF1A, PDCD2, ANKRD33, ATG2B, SLC15A2, KPNA1, NPHP4, RFWD3, IGF2, TTLL11, CAVIN2, CTNNA1, URM1, AFAP1L2, KLHL5, HOPX, TIMM10B,
ESRP1, MTARC1, LDLRAD1, NEDD4L, SNHG28, STARD13, SP100, PLPBP, PTPN7, KIAA1191, OPALIN, LMOD1, SYS1, ARHGAP6, TRIM32, CCDC97, CRHR2, PPWD1, SYT1, BBS9, SRF, LNPK, ACSM2B, ACSM2A, TET1,
CLN5, SYT9, HAT1, LYRM7, DIP2A, CC2D1B, PI4K2A, POTEM, TMEM9, NUAK1, ELP5, ADH5, CERK, GOLT1A, TCHP, CLUH, CHD2, PARP11, BKGD, SEPSECS, KRT77, SLC4A9, PTPN2, CCSER1, KL,
INTS6L, SLC17A4, FOXD4L5, FOXD4L4, SLC7A10, ARHGAP44, CACNA1G, CCDC14, FSHR, NSF, IVNS1ABP, MEX3B, GABBR1, IQUB, SLAMF8, GFER, CHST10, CCDC102A, ZNF853, RGS12, PTPRK, EDIL3, AARS2, VCF1, PAX3,
ATP1A2, TTC38, LINC03124, SLMAP, CDRT15P3, PRR29, COL8A2, RIMBP2, SPON1, SYNDIG1, TXNDC17, KCNK15, MTERF4, GPT2, PSEN2, TMEM167A, C1RL, BTN3A3, MMP28, STX5, TJP2, NGF, LRRFIP1, LAMP2, LMBRD2,
PIP4P2, PEX26, MED19, ZNF106, NCOR1, SCRN1, RINT1, PRMT6, BTN3A2, XYLB, PROSER2, NEK6, ANKRD42, PDE8B, BACE2, PPP1R14C, ZER1, RAB33B, HPS4, PAQR8, METTL15, TAFA1, PLEKHH1, IL25, SATB2,
EPB41L5, PRR14L, POP4, KNSTRN, PIGS, CFAP92, HCCS, CCR1, ZEB1, CORO2B, RAB39B, PCLO, PLIN4, RAD51AP1, RALGPS2, NAXD, F2RL2, CDS1, ARRDC2, ARPIN, OTUD6B, CS, GADD45A, ZNF189, ATF1,
STIMATE, LIPA, NXNL2, MTCH2, PMPCA, GNB1, MEF2A, RABGEF1, CD109, PECR, TCF12, TDP1, ENTPD3, PPP2R2C, INVS, SFXN2, CA5A, BNIP3L, KIF4A, DERL1, ALAD, MGP, PYGB, KANSL3, LINC02693,
TRMT9B, ASPH, PROM2
